Arachnoid cysts
Homo sapiens, Enrichr library Rare Diseases AutoRIF Gene Lists

Set type: genes associated with a disease
Resource: https://amp.pharm.mssm.edu/geneshot/

Genes (128):
CYP19A1 BAD KIN SOX9 KARS1 SRY SLC12A2 POMT1 SOX2 BMPR1B C6 MTR ASGR1 DMD HBA1 NAV1 APOE CHAD DAO COIL AGA MKI67 STAR KY BEND5
SCN1A C2 NMU HDC C5 BMPR2 REN SOX10 RAN BCR CHIA HOXD4 KL PFAS DCD FKTN NSF DCX SPAST CHAT SRI VIM GSC CAST NMS
GANAB DICER1 ASL MARS1 SACS MSN MPG CRH PKD1 EMX2 PKHD1 FAU LARS1 MAL TSC2 ATP10D VIP SMAD1 POMT2 RHO FKRP GARS1 SHROOM3 TYMS ENAM
ARC SMS GPSM2 TSC1 ATP1A3 DCK TG C3 DPEP2 AFP FOXC2 APCS MSC MALL SRC GAA PRKN COL4A1 INHA FES C7 GAN FAS IDE UBC
PKD2 CSK HP SCX GFAP WWOX PTEN ACE POR ABR MARCO FER PML POMGNT1 DHCR7 MAPDA MR1 RAMP1 KLHL27 MCC HIRA FLNA POMC CD34 MTOR
POLE BORA CEACAM5
